Organism: Homo sapiens
Source: GenCC gene-disease validity submissions

Genes (1):
- ITPA: moderate (autosomal recessive, Ambry Genetics); strong (autosomal recessive, PanelApp Australia) PMID:12384777 PMID:19498443

Disease: inosine triphosphatase deficiency
Identifier: MONDO:0013461
